Organism: Homo sapiens
Source: DSigDB
Evidence: ChEMBL activity

Targets (2):
- ABCB11 (ATP binding cassette subfamily B member 11)
- PLA2G1B (phospholipase A2 group IB)

Compound: cholic acid
